# NONHSAG011239

Organism: Homo sapiens
Source: miEAA, NPInter mature

microRNAs (33):
hsa-miR-106a-3p hsa-miR-106b-3p hsa-miR-1306-3p hsa-miR-143-3p hsa-miR-155-3p hsa-miR-20b-3p hsa-miR-27b-3p hsa-miR-3167 hsa-miR-339-5p hsa-miR-371a-3p hsa-miR-372-3p hsa-miR-373-3p hsa-miR-378a-5p hsa-miR-378b hsa-miR-378c hsa-miR-378d hsa-miR-378e hsa-miR-378f hsa-miR-378h hsa-miR-378i hsa-miR-422a hsa-miR-4770 hsa-miR-488-3p hsa-miR-502-5p hsa-miR-519d-3p
hsa-miR-526b-3p hsa-miR-532-3p hsa-miR-6088 hsa-miR-665 hsa-miR-670-5p hsa-miR-874-3p hsa-miR-876-5p hsa-miR-93-3p
